# esophageal neoplasms; oesophageal neoplasm; stomach neoplasms

Organism: Homo sapiens
Source: Harmonizome dataset GAD Gene-Disease Associations
Set type: disease
Association: gene-disease associations curated from genetic association studies
Measurement: genetic association by data aggregation from genome-wide association and other genetic association studies

disease cluster belonging to disease group cancer (Genetic Association Database)

Genes (8):
CYP2E1, GSTM1, GSTT1, IL10, IL1B, IL6, LTA, TNF
